# succinate metabolic process

Organism: Bos taurus
Source: Gene Ontology annotations
Aspect: biological process
Evidence codes: IEA electronic annotation

The chemical reactions and pathways involving succinate, also known as butanedioate or ethane dicarboxylate, the dianion of succinic acid. Succinate is an important intermediate in metabolism and a component of the TCA cycle.

Genes annotated directly (1):
- SDHA (succinate dehydrogenase complex flavoprotein subunit A): involved in, IEA

Further genes annotated to more specific terms (5):
- GAD2 (glutamate decarboxylase 2)
- ABAT (4-aminobutyrate aminotransferase)
- ALDH1A1 (aldehyde dehydrogenase 1 family member A1)
- GAD1 (glutamate decarboxylase 1)
- ALDH5A1 (aldehyde dehydrogenase 5 family member A1)

Identifier: GO:0006105
Synonyms: succinate metabolism
Parent terms: is a dicarboxylic acid metabolic process
Child terms with annotated genes: GABA shunt (5)
